Gene set: potassium ion homeostasis
Species: Homo sapiens
Database: Harmonizome dataset GO Biological Process Annotations 2025
Description: Any process involved in the maintenance of an internal steady state of potassium ions within an organism or cell. (Gene Ontology, GO_0055075)
Link: http://amigo.geneontology.org/amigo/term/GO:0055075
Set type: biological process
Association: gene-biological process associations from curated gene annotations
Measurement: association by literature curation

Genes (25):
ATP12A, ATP1A2, ATP1A3, ATP1A4, ATP1B1, ATP1B2, ATP1B3, ATP4A, ATP4B, CYP11B2, FXYD2, KCNH2, KCNJ2, KCNMA1, PRKCA, SLC12A1, SLC12A2, SLC12A3, SLC12A4, SLC12A5, SLC12A6, SLC12A7, SLC12A8, SLC12A9, YWHAE
